Basal cell - Skin
Homo sapiens, Enrichr library HuBMAP ASCTplusB augmented 2022

Set type: marker genes of a cell type
Resource: https://hubmapconsortium.github.io/ccf-asct-reporter/

Genes (105):
PKP1, ZDHHC5, NMT1, KRT15, WASF2, CBLC, RAB5B, MAVS, DSG3, CALML5, LGALS7, TP53AIP1, ANXA8L1, CSTA, QARS, TRIM29, KRT5, EVPL, SPINK5, KLK8, CLCA2, KRT16, KRT1, GJB3, KLK11,
MKI67, DSC1, PGLYRP4, CWH43, PDZK1IP1, BRD2, DSG1, S100A14, ANXA8, LAD1, KRT6B, CKMT1B, DDB1, SF3B3, IRF6, WFDC5, CS, PGLYRP3, GPR87, SERPINB5, FOXN1, PCBP2, OXA1L, ALDH3B2, KRT6A,
GJB6, MMS19, KRT17, KRTDAP, LY6D, CKMT1A, SFN, VPS4A, ST14, DDB2, CALML3, DHDDS, S100A9, AKT2, LYPD3, CAPNS2, COL17A1, SCEL, PKP3, IRX4, SDR16C5, FGFBP1, LGALS7B, FXYD3, DEFB1,
SACK1C, DSC3, PLA2G4F, CPSF7, AQP3, TNS4, DAPL1, CERS3, TACSTD2, S100A8, CDHR1, SPRR1B, TP63, SLPI, KLK5, GJB2, DUOXA1, RAB25, ZNF750, GSDMC, MMP28, KRT16P6, SYT8, KRT14, GJB5,
EIF2D, SERPINB13, TP53, C19orf33, KHNYN
